GO term: terminal button organization
Species: Drosophila melanogaster
Database: Gene Ontology annotations
Description: A process that is carried out at the cellular level which results in the assembly, arrangement of constituent parts, or disassembly of a terminal button. A terminal button is the terminal inflated portion of the axon, containing the specialized apparatus necessary to release neurotransmitters.
Identifier: GO:0072553
Synonyms: bouton organization; presynaptic bouton organization; synaptic bouton organization; terminal bouton organization; terminal button organisation
Parent terms: is a presynapse organization
Aspect: biological process
Evidence codes: IMP mutant phenotype

Genes annotated directly (13):
- Abp1 (Actin binding protein 1): involved in, IMP PMID:24841972
- Arp2 (Actin-related protein 2): involved in, IMP PMID:24841972
- Arp3 (Actin-related protein 3): involved in, IMP PMID:24841972
- beag (beag): involved in, IMP PMID:22593074
- Fas2 (Fasciclin 2): involved in, IMP PMID:22593074
- Fmr1 (Fragile X messenger ribonucleoprotein 1): involved in, IMP PMID:28073926
- mGluR (metabotropic Glutamate Receptor): involved in, IMP PMID:18280750
- Nrx-1 (Neurexin 1): involved in, IMP PMID:19896112
- Nrx-IV (Neurexin IV): involved in, IMP PMID:19896112; IMP PMID:32107390
- Smn (survival motor neuron): involved in, IMP PMID:12783845
- Smu1 (Smu1 spliceosomal factor): involved in, IMP PMID:22593074
- Syn (Synapsin): involved in, IMP PMID:25100589
- TBPH (TAR DNA-binding protein-43 homolog): involved in, IMP PMID:21412434
